familial hemiplegic migraine 2
Rattus norvegicus, Alliance of Genome Resources disease annotations

A familial hemiplegic migraine that has material basis in heterozygous mutation in ATP1A2 on 1q23.2.

Identifier: DOID:0111182
Synonyms: Familial Hemiplegic Migraine, Type 2; FHM2; MHP2
Parent terms: is a familial hemiplegic migraine
Evidence codes: IEA electronic annotation

Associated genes (1):
- Atp1a2 (ATPase Na+/K+ transporting subunit alpha 2): implicated via orthology, IEA based on ATP1A2 (Hsa), Atp1a2 (Mmu)
